Organism: Schizosaccharomyces pombe
Source: Gene Ontology annotations
Aspect: cellular component
Evidence codes: EXP inferred from experiment; IC inferred by curator; IDA direct assay; IEA electronic annotation

Genes annotated directly (27):
- fus1 (formin Fus1): is active in, IDA PMID:25825517; EXP PMID:41335110
- exo70 (exocyst complex subunit Exo70): is active in, EXP PMID:41335110
- prm1 (conjugation protein Prm1): is active in, EXP PMID:41335110
- ste6 (RasGEF Ste6): is active in, IDA PMID:29453312
- myo52 (myosin type V): is active in, IDA PMID:25825517; IDA PMID:27022830; IDA PMID:34382996; EXP PMID:41335110
- sec6 (exocyst complex subunit Exo3): is active in, EXP PMID:41335110
- exg3 (cell wall glucan 1,3-beta-glucosidase Exg3): is active in, IDA PMID:25825517
- dni1 (tetraspan protein, claudin Dni1): is active in, EXP PMID:41335110
- scd2 (Cdc42 GTPase complex scaffold subunit Scd2): is active in, EXP PMID:41335110
- ypt2 (GTPase Ypt2): is active in, EXP PMID:41335110
- myo51 (myosin type V): is active in, IDA PMID:25825517; EXP PMID:41335110
- acp1 (F-actin-capping protein alpha subunit): is active in, IC
- agn1 (cell wall glucan endo-1,3-alpha-glucosidase Agn1): is active in, IDA PMID:25825517 | located in, IEA
- acp2 (F-actin-capping protein beta subunit acp2): is active in, IC
- exg2 (glucan glucosidase exg2): is active in, IDA PMID:25825517
- cdc8 (tropomyosin): is active in, IDA PMID:25825517; EXP PMID:41335110
- eng2 (endo-1,3(4)-beta-glucanase): is active in, IDA PMID:25825517 | located in, IEA
- agn2 (glucan endo-1,3-alpha-glucosidase Agn2): is active in, IDA PMID:25825517 | located in, IEA
- ypt3 (Rab11 family GTPase Ypt3): is active in, EXP PMID:41335110
- cam2 (myosin I light chain Cam2): is active in, IDA PMID:25825517
- ras1 (GTPase Ras1): is active in, IDA PMID:29453312; IDA (existence overlaps conjugation with cellular fusion) PMID:36650056
- exg1 (cell wall glucan 1,6-beta-glucosidase Exg1): is active in, IDA PMID:25825517
- rng9 (protein Rng9): is active in, IDA (existence overlaps conjugation with cellular fusion) PMID:28410370
- dni2 (claudin-like protein Dni2): is active in, EXP PMID:41335110
- eng1 (cell septum surface endo-1,3-beta-glucanase Eng1): is active in, IDA PMID:25825517 | located in, IEA
- exo8 (exocyst complex subunit Exo84): is active in, IDA PMID:34382996; EXP PMID:41335110
- crn1 (coronin Crn1): is active in, IDA PMID:25825517

GO term: mating projection actin fusion focus
A focus at the mating projection tip where the cell wall is degraded during cytogamy. Actin filaments form an aster-like structure from this location.
Identifier: GO:1990819
Parent terms: is a cellular anatomical structure; part of actin cytoskeleton; part of mating projection tip
